Organism: Rattus norvegicus
Source: Rat Genome Database disease ontology annotations
Evidence codes: ISO sequence orthology

Genes annotated directly (1):
- Ermard (ER membrane-associated RNA degradation): ISO from OMIM; ISO from ClinVar PMID:24056535

Disease: periventricular nodular heterotopia 6
A periventricular nodular heterotopia that has material basis in heterozygous mutation in the ERMARD gene on chromosome 6q27.
Identifier: DOID:0061269
Synonyms: PVNH6
Parent terms: is a periventricular nodular heterotopia; is a autosomal dominant disease
